Compounds and their targets, Probes & Drugs
Organism: Homo sapiens

PD136440: RHODESAIN (covalent)
PD136442: RHODESAIN (covalent)
PD136444: RHODESAIN (covalent)
PD136446: RHODESAIN (covalent)
PD136448: RHODESAIN (covalent)
PD136450: RHODESAIN (covalent)
PD136452: RHODESAIN (covalent)
PD136454: RHODESAIN (covalent)
PD136456: RHODESAIN (covalent)
PD136458: RHODESAIN (covalent)
PD136460: RHODESAIN (covalent)
PD136462: RHODESAIN (covalent)
PD136464: RHODESAIN (covalent)
PD136466: RHODESAIN (covalent)
PD136468: RHODESAIN (covalent)
PD136470: RHODESAIN (covalent)
PD136472: RHODESAIN (covalent)
PD136474: RHODESAIN (covalent)
PD136476: RHODESAIN (covalent)
PD136478: RHODESAIN (covalent)
PD136480: RHODESAIN (covalent)
PD136482: RHODESAIN (covalent)
PD136484: RHODESAIN (covalent)
PD136486: RHODESAIN (covalent)
PD136488: RHODESAIN (covalent)
PD136490: RHODESAIN (covalent)
PD136492: RHODESAIN (covalent)
PD136494: RHODESAIN (covalent)
PD136496: RHODESAIN (covalent)
PD136498: RHODESAIN (covalent)
PD136500: RHODESAIN (covalent)
PD136502: RHODESAIN (covalent)
PD136504: RHODESAIN (covalent)
PD136506: RHODESAIN (covalent)
PD136508: RHODESAIN (covalent)
PD136510: RHODESAIN (covalent)
PD136512: RHODESAIN (covalent)
PD136514: RHODESAIN (covalent)
PD136516: RHODESAIN (covalent)
PD136518: RHODESAIN (covalent)
